# PMC8321697-mmc4.xlsx-ISG Not Down By ruxolitinib-Symbol

Organism: Homo sapiens
Source: Enrichr library Rummagene signatures
Set type: gene sets mined from supplementary tables of open-access papers
Resource: https://rummagene.com/

Labelled down (34):
ACP5, ACSS1, BANK1, C3, CASP8, CBR1, CFI, CPT1A, DECR1, DGKG, DPP4, DRC1, ENDOD1, ENPP1, FGA, GBP1, GBP2, GBP3, GPD2, HLA-DRB1, HLA-DRB3, HLA-DRB4, HLA-DRB5, KAT2B, KLKB1,
L3MBTL4, LIPA, LPAR6, MAP3K8, PSME1, RABGAP1L, RIPK1, SOCS2, SYNJ1

Study: PMC8321697
